Organism: Homo sapiens
Source: Harmonizome dataset DISEASES Curated Gene-Disease Association Evidence Scores
Set type: disease
Association: gene-disease associations by integrating evidence from manual literature curation
Measurement: association by literature curation

Genes (33):
- ABCC9 (ATP binding cassette subfamily C member 9)
- ACTC1 (actin alpha cardiac muscle 1)
- ACTN2 (actinin alpha 2)
- ANKRD1 (ankyrin repeat domain 1)
- BAG3 (BAG cochaperone 3)
- CRYAB (crystallin alpha B)
- CSRP3 (cysteine and glycine rich protein 3)
- DES (desmin)
- DMD (dystrophin)
- DSG2 (desmoglein 2)
- EYA4 (EYA transcriptional coactivator and phosphatase 4)
- LAMA4 (laminin subunit alpha 4)
- LDB3 (LIM domain binding 3)
- LMNA (lamin A/C)
- MYBPC3 (myosin binding protein C3)
- MYH6 (myosin heavy chain 6)
- MYH7 (myosin heavy chain 7)
- MYPN (myopalladin)
- PLN (phospholamban)
- PSEN1 (presenilin 1)
- PSEN2 (presenilin 2)
- RBM20 (RNA binding motif protein 20)
- SCN5A (sodium voltage-gated channel alpha subunit 5)
- SGCD (sarcoglycan delta)
- TAFAZZIN (tafazzin, phospholipid-lysophospholipid transacylase)
- TCAP (titin-cap)
- TMPO (thymopoietin)
- TNNC1 (troponin C1, slow skeletal and cardiac type)
- TNNI3 (troponin I3, cardiac type)
- TNNT2 (troponin T2, cardiac type)
- TPM1 (tropomyosin 1)
- TTN (titin)
- VCL (vinculin)

Gene set: dilated cardiomyopathy
An intrinsic cardiomyopathy that results in damage to the myocardium causing the heart to pump blood inefficiently.. A form of CARDIAC MUSCLE disease that is characterized by ventricular dilation, VENTRICULAR DYSFUNCTION, and HEART FAILURE. Risk factors include SMOKING; ALCOHOL DRINKING; HYPERTENSION; INFECTION; PREGNANCY; and mutations in the LMNA gene encoding LAMIN TYPE A, a NUCLEAR LAMINA protein.|decreased function of the heart associated with cardiac enlargement and congestive heart failure (Experimental Factor Ontology, EFO_0000407)
